Gene list: TG(18:2(9Z,12Z)/18:3(9Z,12Z,15Z)/18:3(9Z,12Z,15Z))
Species: Homo sapiens
Database: Harmonizome dataset HMDB Metabolites of Enzymes
Link: http://www.hmdb.ca/metabolites/HMDB52749
Set type: metabolite
Association: protein-metabolite associations by manual literature curation
Measurement: association by literature curation

Genes (34):
APOA1, APOA4, APOA5, APOB, APOC3, APOE, CD36, CEL, CES1, CETP, CPT1A, CPT1B, CPT2, DGAT1, DGAT2, LIPA, LIPC, LIPE, LIPF, LIPG, LPL, MGLL, MOGAT1, MOGAT2, MOGAT3,
MTTP, P4HB, PLB1, PNLIP, PNLIPRP1, PNLIPRP2, PNPLA3, PNPLA4, SLC27A1
